Signaling By Nuclear Receptors R-HSA-9006931
Homo sapiens, Enrichr library Reactome 2022

Set type: genes taking part in a curated pathway
Resource: https://reactome.org/download-data

Genes (260):
TGFA, GTF2A2, PDHA1, H2AJ, AREG, H2AC19, NRIP1, FABP6, PDK2, ADH1A, CAV2, ZNF217, KCTD6, ADH1C, SRC, ADH7, CTSD, H3-3B, PPP5C, MMP2, PIK3R2, GPS2, GPAM, ESR1, FOSB,
POLR2B, H2BC3, NCOA1, BCL2, CYP26B1, CPT1A, ANGPTL3, XPO1, TNRC6B, ABCG1, H2AC14, H3C7, SREBF1, HDAC1, RDH13, CRABP2, EP300, PIK3CA, ALDH1A2, PLTP, H2BC12, POLR2K, RARA, GNG12, AGO2,
S1PR3, GNB2, POLR2E, CXXC5, POLR2F, RDH11, NRAS, IGF1R, GNG5, DDX5, KDM1A, CCND1, H2AX, SCD, UHMK1, EEPD1, CDKN1B, CYP26C1, PDK4, PTK2, PDHA2, TBL1X, CXCL12, RARG, GNG4,
JUND, PDHB, GNAI1, H2BC11, POLR2H, GNB3, POLR2I, TBP, NR1H3, KAT2B, RARB, GNAI3, H2AC6, NCOA2, YY1, CBFB, CCNT1, PPARD, GNGT1, CHD1, RDH10, H2AC7, ZDHHC7, PTGES3, GNGT2,
SRF, DHRS9, ABCG5, GNG2, AKR1C3, ZDHHC21, RUNX1, ALDH1A1, PIK3R1, PRKCZ, POLR2A, GDNF, KDM3A, EBAG9, EPGN, PDHX, DHRS3, CYP26A1, MMP3, CRABP1, GNAT3, H4C15, PLIN1, PPID, PIK3R3,
KANK1, TFF3, H2BC14, ALDH8A1, ARL4C, GNG10, NANOS3, AKT2, FKBP4, KAT5, AXIN1, RXRG, POLR2C, TNRC6A, FKBP5, FOS, MMP9, NCOR1, KDM4A, KPNA2, AGO1, H2BC5, HBEGF, H2BC13, H2AC4,
ESR2, HSP90AB1, NR5A2, CREBBP, TBL1XR1, GTF2F1, GREB1, DLAT, GTF2A1, RXRA, GNAI2, SMC1A, DAND5, ABCA1, KDM4B, UGT1A3, ERBB4, GNB5, DHRS4, POU2F1, AGO4, TNRC6C, H2AZ2, CETP, H2BC9,
FOXO3, GNG3, APOE, RAD21, SPHK1, GNG13, CREB1, GNG7, GATA3, AKT3, RDH5, MYLIP, H2AB1, HSP90AA1, GTF2F2, GNB4, POLR2J, POLR2L, H2BC4, PGR, JUN, POLR2D, USF1, H2BC15, PRMT1,
HDAC3, NCOA3, LDHD, HRAS, CITED1, GNG8, MAPK3, CALM1, KCNH8, H2AZ1, H2BC26, ABCG8, FOXA1, PCK1, AGO3, MYC, FASN, KDM1B, TFF1, H2BC21, POLR2G, APOC1, STRN, SDR16C5, H2BC17,
APOD, EGFR, GNB1, USF2, SMC3, MYB, BTC, CAV1, STAG2, NCOR2, MOV10, PMEPA1, PDPK1, CDK9, AKT1, RXRB, MBD4, CARM1, MAPK1, H2AC20, APOC2, NR1H2, MMP7, RDH16, GNG11,
SHC1, RDH14, EREG, EGF, ALDH1A3, PDK3, TLE3, H3C13, H2BC12L, H2BC1
